cardiomyopathy, familial hypertrophic, 28
Homo sapiens, GenCC gene-disease validity submissions

Identifier: MONDO:0030317

Genes (1):
- FHOD3 (formin homology 2 domain containing 3): strong (autosomal dominant, Ambry Genetics); strong (autosomal dominant, Labcorp Genetics (formerly Invitae)) PMID:29907873 PMID:30206291; strong (autosomal dominant, PanelApp Australia) PMID:30442288 PMID:31742804
